Set: TMEM259
Species: Homo sapiens
Database: Harmonizome dataset Pathway Commons Protein-Protein Interactions
Description: transmembrane protein 259.  (NCBI Entrez Gene Database, 91304)
Link: http://www.ncbi.nlm.nih.gov/gene/91304
Set type: interacting protein
Association: protein-protein associations from low-throughput or high-throughput protein-protein interaction data
Measurement: association by data aggregation

Genes (24):
ABCC1 ACSL3 ADRB2 ARSL CCDC47 CLPTM1L CNNM3 DDOST GLMN HM13 IRAK1 LTN1 MBOAT7 NPC1 SEC61A1 SGPL1 SLC39A14 STING1 STT3A STT3B SURF4 TBK1 UBC YIPF5
